# cardiac left ventricle formation

Organism: Rattus norvegicus
Source: Gene Ontology annotations
Aspect: biological process
Evidence codes: IBA biological aspect of ancestor; IEA electronic annotation; ISO sequence orthology

The developmental process pertaining to the initial formation of a left cardiac ventricle from unspecified parts.

Genes annotated directly (2):
- Tbx5 (T-box transcription factor 5): involved in, IBA; ISO
- Hand1 (heart and neural crest derivatives expressed 1): involved in, IEA; ISO

Identifier: GO:0003218
Parent terms: is a cardiac ventricle formation; part of cardiac left ventricle morphogenesis
